triglyceride-rich plasma lipoprotein particle
Homo sapiens, Harmonizome dataset GO Cellular Component Annotations 2023

A plasma lipoprotein particle that has a hydrophobic core enriched in triglycerides surrounded by an amphipathic monolayer of phospholipids, cholesterol and apolipoproteins. Triglyceride-rich lipoproteinparticles transport lipids, which are non-covalently associated with the particles, in the blood. (Gene Ontology, GO_0034385)

Link: http://amigo.geneontology.org/amigo/term/GO:0034385
Set type: cellular component
Association: gene-cellular component associations from curated gene annotations
Measurement: association by literature curation

Genes (15):
APOH, APOL1, APOA2, APOA5, PCYOX1, APOA4, APOM, APOB, APOE, APOC2, APOC1, APOA1, APOC4, APOC3, SELENOS
